Organism: Mus musculus
Source: miEAA, NPInter mature

microRNAs (12):
- mmu-miR-129-1-3p
- mmu-miR-129-2-3p
- mmu-miR-194-5p
- mmu-miR-1958
- mmu-miR-1a-3p
- mmu-miR-206-3p
- mmu-miR-296-3p
- mmu-miR-29a-3p
- mmu-miR-29b-3p
- mmu-miR-29c-3p
- mmu-miR-6240
- mmu-miR-802-5p

microRNA set: Nsd1
